rough endoplasmic reticulum cisterna
Mus musculus, Gene Ontology annotations

A subcompartment of the rough endoplasmic reticulum consisting of lumenal expansion into a flattened, disc-shaped cavity.

Identifier: GO:0120083
Parent terms: is a cellular anatomical structure; part of rough endoplasmic reticulum; part of endoplasmic reticulum cisternal network
Aspect: cellular component
Evidence codes: ISO sequence orthology

Genes annotated directly (1):
- Pgam1 (phosphoglycerate mutase 1): located in, ISO
